Phenotype: Digital flexor tenosynovitis
Species: Homo sapiens
Database: Human Phenotype Ontology gene annotations
Description: Inflammation of the flexor digitorum tendon, often associated with the Kanavel signs: (i) finger held in slight flexion, (ii) fusiform swelling, (iii) tenderness along the flexor tendon sheath, and (iv) pain with passive extension of the digit.
Identifier: HP:0012276
Synonyms: Trigger finger
Parent terms: is a Tenosynovitis

Genes with this phenotype in their diseases (6):
- CD244 (CD244 molecule): rheumatoid arthritis (OMIM:180300)
- CIITA (class II major histocompatibility complex transactivator): rheumatoid arthritis (OMIM:180300)
- IL10 (interleukin 10): rheumatoid arthritis (OMIM:180300)
- NFKBIL1 (NFKB inhibitor like 1): rheumatoid arthritis (OMIM:180300)
- SLC22A4 (solute carrier family 22 member 4): rheumatoid arthritis (OMIM:180300)
- TTR (transthyretin): carpal tunnel syndrome 1 (OMIM:115430)
